# A2-type glycerophospholipase activity

Organism: Pseudomonas aeruginosa PAO1
Source: Gene Ontology annotations
Aspect: molecular function
Evidence codes: IEA electronic annotation

A glycerophospholipase activity that cleaves the fatty acid attached to the sn-2 position of the glycerol group of a glycerophospholipid. Substrates include phosphatidylcholine, phosphatidylethanolamine, choline plasmalogen and phosphatides.

Genes annotated directly (1):
- PA1887 (hypothetical protein): enables, IEA

Identifier: GO:0004623
Synonyms: phospholipase A2 activity
Parent terms: is a glycerophospholipase activity; is a carboxylic ester hydrolase activity
